microRNA set: inositol phosphate phosphatase activity
Species: Homo sapiens
Database: miEAA, miRPathDB GO Molecular function mature

microRNAs (3):
- hsa-miR-155-5p
- hsa-miR-425-5p
- hsa-miR-205-5p
